# tibial muscular dystrophy

Organism: Homo sapiens
Source: DISEASES (Jensen lab), knowledge channel; confidence from 1 to 5

A distal myopathy that is characterized by autosomal dominant inheritance of late-onset muscular dystrophy beginning in the anterior compartment of the legs that has material basis in heterozygous mutation in the gene encoding the giant skeletal muscle protein titin (TTN) on chromosome 2q31.

Genes annotated directly (1):
- TTN (titin): confidence 5, MedlinePlus

Identifier: DOID:0111078
Synonyms: distal titinopathy; Finnish Markesbery muscular dystrophy; Finnish tibial muscular dystrophy; tardive tibial muscular dystrophy; tibial muscular dystrophies; TMD
Parent terms: is a autosomal dominant disease; is a distal myopathy
